Organism: Xenopus laevis
Source: Alliance of Genome Resources disease annotations
Further genes annotated only to more specific terms: 604
Evidence codes: IEA electronic annotation

Associated genes (3):
- lgr4.L (leucine-rich repeat containing G protein-coupled receptor 4 L homeolog): implicated via orthology, IEA based on LGR4 (Hsa)
- lgr4.S (leucine-rich repeat containing G protein-coupled receptor 4 S homeolog): implicated via orthology, IEA based on LGR4 (Hsa)
- lhcgr.S (luteinizing hormone/choriogonadotropin receptor S homeolog): implicated via orthology, IEA based on LHCGR (Hsa)

Disease: gonadal disease
An endocrine system disease that is located in the gonads.
Identifier: DOID:2277
Synonyms: gonadal disorder; gonadal disorders
Parent terms: is a endocrine system disease
Child terms with annotated genes: ovarian disease (448); disorder of sexual development (101); hypogonadism (114); testicular disease (57); Precocious Puberty (6)
